# galactosylgalactosylxylosylprotein 3-beta-glucuronosyltransferase activity

Organism: Mus musculus
Source: Gene Ontology annotations
Aspect: molecular function
Evidence codes: IBA biological aspect of ancestor; IEA electronic annotation; IMP mutant phenotype; ISO sequence orthology; ISS sequence or structural similarity

Catalysis of the reaction: 3-O-(beta-D-galactosyl-(1->3)-beta-D-galactosyl-(1->4)-beta-D-xylosyl)-L-seryl-[protein] + UDP-alpha-D-glucuronate = 3-O-(beta-D-GlcA-(1->3)-beta-D-Gal-(1->3)-beta-D-Gal-(1->4)-beta-D-Xyl)-L-seryl-[protein] + H+ + UDP.

Genes annotated directly (3):
- B3gat1 (beta-1,3-glucuronyltransferase 1): enables, IMP (part of glycosaminoglycan biosynthetic process) PMID:12032138; IEA; ISS; IBA; 1 more
- B3gat2 (beta-1,3-glucuronyltransferase 2): enables, IEA; ISS; IBA; ISO; 1 more
- B3gat3 (beta-1,3-glucuronyltransferase 3): enables, IEA; ISS; IBA; ISO; 1 more

Identifier: GO:0015018
Parent terms: is a glucuronosyltransferase activity
